# PDCD4-AS1 (PDCD4 antisense RNA 1)

Organism: Homo sapiens
Source: LncTarD

Positively regulated targets (1):
- PDCD4 (programmed cell death 4): Triple-receptor negative breast cancer, interact with mRNA, cancer progression(-); PMID 30496290
